Gene set: 16880536-table1
Species: Homo sapiens
Database: Harmonizome dataset GeneSigDB Published Gene Signatures
Study: PMID:16880536
Link: http://genesigdb.org/genesigdb/signaturedetail.jsp?signatureId=16880536-table1
Set type: PubMedID
Association: gene-PubMedID associations by PubMedID of publication reporting gene signature
Measurement: association by data aggregation

Genes (30):
SH2B3, TCEA2, CTSL, ULK1, BCL2, MYLK, ID2, FOXA2, MYC, BNC1, S100A7, CCND1, PITRM1, DGCR6, CDC34, IDS, RXRA, PTCH1, CDH1, JAG2, PHLDA2, ARC, MNAT1, TUFM, MAPK11,
EGR3, RPS6KA1, FYN, IL1R2, S100A9
